UC-4 iModulon
Escherichia coli K-12 MG1655, iModulonDB, dataset precise1k

Function: Unknown
Category: Uncharacterized
Method: independent component analysis of an RNA expression compendium
Expression variance explained: 0.32%

Member genes:
- yaaX (b0005): DUF2502 domain-containing protein YaaX [Function unknown]
- ivy (b0220): periplasmic chaperone, inhibitor of vertebrate C-type lysozyme [Post-translational modification, protein turnover,and chaperones]
- yaiY (b0379): inner membrane protein [Function unknown]
- yajI (b0412): putative lipoprotein YajI [Cell wall/membrane/envelope biogenesis]
- ybdR (b0608): putative Zn(2(+))-dependent alcohol dehydrogenase YbdR [Amino acid transport and metabolism]
- ybgS (b0753): PF13985 family protein YbgS [Function unknown]
- ycfJ (b1110): PF05433 family protein YcfJ [Function unknown]
- ymgD (b1171): PF16456 family protein YmgD [Function unknown]
- ymgG (b1172): PF13488 family protein YmgG [Function unknown]
- osmB (b1283): osmotically-inducible lipoprotein OsmB [Cell wall/membrane/envelope biogenesis]
- hslJ (b1379): lipoprotein implicated in Novobiocin resistance [Post-translational modification, protein turnover,and chaperones]
- ydcF (b1414): DUF218 domain-containing protein YdcF [Function unknown]
- bdm (b1481): biofilm-dependent modulation protein [Function unknown]
- ydeI (b1536): BOF family protein YdeI [Function unknown]
- ydeJ (b1537): conserved protein YdeJ [Function unknown]
- mliC (b1639): inhibitor of c-type lysozyme, putative lipoprotein [Function unknown]
- spy (b1743): ATP-independent periplasmic chaperone [Cell motility]
- rcsA (b1951): DNA-binding transcriptional activator RcsA [Transcription]
- yegS (b2086): lipid kinase [Nucleotide transport and metabolism]
- ypeC (b2390): DUF2502 domain-containing protein YpeC [Function unknown]
- ypfG (b2466): DUF1176 domain-containing protein YpfG [Function unknown]
- ygaC (b2671): protein YgaC [Function unknown]
- iap (b2753): alkaline phosphatase isozyme conversion protein [Function unknown]
- ygdI (b2809): DUF903 domain-containing lipoprotein YgdI [Cell wall/membrane/envelope biogenesis]
- ygdR (b2833): DUF903 domain-containing lipoprotein YgdR [Function unknown]
- yggE (b2922): uncharacterized protein YggE [Function unknown]
- loiP (b2936): metalloprotease LoiP [Post-translational modification, protein turnover,and chaperones]
- galP (b2943): galactose:H(+) symporter [Amino acid transport and metabolism]
- ygiM (b3055): putative signal transduction protein (SH3 domain) [Signal transduction mechanisms]
- yhbO (b3153): protein/nucleic acid deglycase 2 [Function unknown]
- yiaD (b3552): PF13488 family lipoprotein YiaD [Cell wall/membrane/envelope biogenesis]
- yjbE (b4026): uncharacterized protein YjbE
- yjbF (b4027): lipoprotein YjbF [Cell wall/membrane/envelope biogenesis]
- treR (b4241): DNA-binding transcriptional repressor TreR [Transcription]
- osmY (b4376): periplasmic chaperone OsmY [Function unknown]
- yjdP (b4487): protein YjdP
- ysaB (b4553): putative lipoprotein YsaB [Function unknown]
- ytjA (b4568): DUF1328 domain-containing protein YtjA [Function unknown]
- ymgI (b4593): uncharacterized protein YmgI
